angioedema
Xenopus laevis, Alliance of Genome Resources disease annotations

A skin disease characterized by one or more areas of well-demarcated, non-pitting edema of deep subcutaneous tissues.

Identifier: DOID:1558
Synonyms: angioedemas; angioneurotic edema; angioneurotic edemas; angioneurotic oedema; Giant Urticaria; giant urticarias
Parent terms: is a vascular skin disease
Child terms with annotated genes: acquired angioedema (6); hereditary angioedema (11)
Evidence codes: IEA electronic annotation

Associated genes (1):
- f12.L (coagulation factor 12 (Hageman factor) L homeolog): implicated via orthology, IEA based on F12 (Hsa)

Further genes annotated to more specific terms (12):
angpt1.L, angpt1.S, f2.L, f2.S, f7.S, hs3st6.L, hs3st6.S, kng1.L, kng1.S, myof.L, xpnpep2.L, xpnpep2.S
